PFOCR Pathways 2023
Organism: Homo sapiens
Source: Enrichr
Each entry lists genes read from a pathway figure of a published paper.

## PMC1782438 F2
Genes: LCK, CD4, FYN, GRB2, ITK, VASP, CDC42, LAT

## PMC4942931 F9
Genes: GRK2, SRC, GRK4, GRP, STAT3, BRAF, GRB2

## PMC7314312 F4
Genes: CAD, MTHFD2, MYC, TKT, ATF4

## PMC7544845 F5
Genes: NOTCH1, IL21, CD4, CD28, HES1

## PMC3866156 F1
Genes: GSK3B, TCF7L2, APC, CCND1, CTNNB1, MYC, PTGS2

## PMC6544863 F1
Genes: EDA, RPIA, RPE, SDHB, SDHC, SDHA

## PMC3074954 F1
Genes: SSB, PCNA, POLB, FEN1, PARP1, PNKP, XRCC1, APTX

## PMC7998946 F1
Genes: TRO, LDHA, GAPDH-PS15, ALDOA, GAPDH, HK2

## PMC7919044 F2
Genes: HDAC6, SRC, EGF, NFATC3, BCL2, HBEGF, EGFR

## PMC7005297 F3
Genes: CD40, LTBR, TNFRSF19, CCR7, BMI1, FOXP3, CD44, GIT1

## PMC7696540 F4
Genes: FLT3, PLP2, MET, MTOR, EGFR

## PMC7073720 F4
Genes: PTGIS, PGD, PTGES, C2, PTGDS

## PMC3057454 F2
Genes: WIPI1, WIPI2, ULK2, ULK1, MTOR

## PMC7564143 F4
Genes: LATS2, LATS1, MST1, NF2, SAV1

## PMC7973041 F3
Genes: MAVS, RNASEL, TLR7, EIF2A, TLR3

## PMC6529540 F3
Genes: APP, UBC, PIK3R1, HSP90AB1, CTNNB1, CUL3

## PMC6910929 F3
Genes: GAK, BAD, PLP2, PTEN, PDK1

## PMC8067602 F4
Genes: TRAF5, TRADD, FADD, TRAF2, MLKL

## PMC7216742 F3
Genes: STAT3, MAK, ULK1, FYN, ATG14

## PMC7609400 F2
Genes: ZAP70, LCK, APC, CD80, CD28, IL2, LAT

## PMC5999603 F8
Genes: SMAD3, SMAD2, OSM, TGFBR1, TGFBR2

## PMC3154472 F1
Genes: FECH, ALAD, UROD, UROS, CPOX, PPOX

## PMC7912299 F8
Genes: MDH2, L2HGDH, MDH1, D2HGDH, PHGDH, CIC

## PMC7795616 F1
Genes: SMAD3, SMAD2, SMAD5, MMP14, SMAD4, SMAD1

## PMC395917 F5
Genes: BMP4, SMAD4, STAT3, SMAD1, XIAP, LIF, NANOG, TAB1

## PMC7542964 F4
Genes: RHOA, DAP, XIAP, MYC, PAM, MCU

## PMC7186644 F1
Genes: APC, CCND1, CDH1, MYC, LRP6, LRP5, DKK1

## PMC6997470 F2
Genes: ACE2, MAK, TLR9, CCL3, NOD2, CMKLR2

## PMC7563273 F3
Genes: IRS1, RHEB, RPS6, PTEN, TSC2, TSC1, PDK1, EIF4E

## PMC7411000 F1
Genes: CYP11A1, STAR, HSD17B3, ESR1, ESR2, SCARB1

## PMC7936186 F6
Genes: PFAS, RPS6KB1, SCAP, LIPC, MTOR

## PMC6879940 F1
Genes: TG, ABCA1, SOAT1, CAV1, NLRP3, CD36, SMPDL3B

## PMC7177266 F4
Genes: A, MC1R, SLC24A4, ASIP, BCL2, SOX10, TYR, PAX3

## PMC7061757 F8
Genes: MYD88, SRC, JUN, FOS, TLR4

## PMC6205410 F1
Genes: AR, CRP, GAPDH-PS15, TLR4, GAPDH

## PMC7136098 F1
Genes: APC, WNT3A, LRP6, LRP5, NFATC1, DAAM1, MSC

## PMC7647682 F3
Genes: SMAD3, MMP12, SMAD2, CDH5, SMAD4

## PMC7404843 F1
Genes: ACE2, CD4, IL6R, CTLA4, IFNAR1, IFNAR2

## PMC7015662 F1
Genes: GSDMD, AIM2, STAT1, STAT2, PIF1, IRF9, CGAS, GBP5

## PMC7541099 F3
Genes: ACE2, MYD88, FURIN, TMPRSS2, TLR7, MMP9

